# GO0008276 protein methyltransferase activity

Organism: Mus musculus
Source: miEAA, miRWalk GO mature

microRNAs (2):
- mmu-miR-125b-5p
- mmu-miR-9-5p
